Transcription factor: NR5A2 (nuclear receptor subfamily 5 group A member 2)
Species: Homo sapiens
Database: ChEA3 tissue library, lung
Content: genes co-expressed with the factor in samples of this tissue

Co-expressed genes (299):
MYO1E, HAVCR1, CNTN1, GCNT3, BP-21264C1.1, NRCAM, SNX18P12, TM4SF18, ALDH1A1, BCO1, DNAJC22, MID1, RP11-385D13.1, CNNM1, RHPN2, RP11-757O6.6, JAKMIP3, OR11K1P, AOPEP, TBX18, GABRB3, ACBD5, RP11-10F11.4, ICE2, WDR72,
ANKRD18B, CYB5B, AMIGO2, DCBLD2, SCO1, RP11-357E16.1, SNX18P3, TLCD4, NRG1, ABCC2, DNM1, C5, FBXO22, HKDC1, BICC1, GLIS3, ANXA13, SCN3B, PRYP3, BX004987.1, NTRK3, CSGALNACT1, AKR1B10, ATP8A2P1, PKD1L2,
PDZD8, NPHS1, FBXO17, DUXAP9, CCDC198, HACD3, RP11-241F15.1, LINC00328-2P, ABCC3, TRIML2, TRPV1, AKR1C2, SLC35B4, ST6GAL2, RAD51D, NCOA3, ZNF280A, CACNG8, TERF1, PARD3, DIS3L, CFAP418, RP5-862P8.2, DCDC2, CH17-296N19.1,
HTR1D, RP11-294C11.7, NPY4R2, TPM3P9, NQO1, SFXN5, ZBTB8B, EHBP1, BMS1P22, GOLGA8T, TRIM16, MAP2K6, ARSL, TRIM16L, TCEA1P3, KYNU, AKR1C3, CDKL5, DHODH, SPC25, SNX18P13, SLC22A5, PLCXD1, ANXA4, ANKRD18A,
SNX18P7, SGK2, SPACA6, RP11-52B19.10, PCDHAC2, SLCO1B3, RP11-241F15.10, FLVCR1, PDE8A, MAP3K15, RSPO3, MAP7, HEATR5A, RPS27L, EXOC6, ZNF780A, SRC, B4GALT4, PRYP1, TSKU, ANKRD20A5P, DNAJC7, RAD50, CNTNAP3, FBXW10,
MMP24, SPECC1, PNMA2, NEDD4, FAM161A, CDC27, ESCO2, AC007742.3, ELOCP26, GEN1, HECW1, GRIN2B, GGT1, SLC47A1, CEP89, PHLPP2, ZNF169, MTUS1, ETFA, ATP6V0A2, NPY4R, RP11-294C11.11, MORC4, IFT81, DDX52,
TMOD3, NLN, PDE4D, FADS1, HNF1A, SEC11A, ADAMTS10, GLI1, SRGAP1, TRIM6, RPGRIP1L, TRPM7, RXYLT1, LINC02210, ZNF507, METTL2B, SANBR, FYTTD1P1, CA12, ANKEF1, KIAA0319, RBM28, C13orf42, CCDC144A, RP11-1281K21.1,
SLC7A13, PRMT8, CNTNAP3P2, MTCL1, VN1R53P, AC090094.1, WDR5B, LGR4, MEIOC, PCDHAC1, SLC27A5, BTBD18, HSPA4L, CYB561A3, AKR1B15, TOMM20P3, ZNF180, STKLD1, ACACA, LGSN, EGLN1, KRT81, AKR1B10P1, SEC14L4, SLC9B1,
CHEK1, UGDH, SLC7A11, PON2, AGGF1P2, AIRE, GARIN2, SMC6, ASPH, UBAP1L, COX11, HEATR3, TUBGCP5, HAUS6, ECT2, SSPOP, FBXW10B, DPY19L2P1, KIR3DX1, PFKFB1, ATP9B, IGFL1P1, SNORC, SCARB1, HFE,
ZNF766, WDR17, SNX29P2, ADD2, HERC2P9, AC073109.2, FTO, HERC2P4, NEK4P2, NPIPB9, RP5-1068B5.1, TNS3, RP11-416L21.1, RP11-415I12.2, CFAP97D1, GINS1, CASTOR3P, SLC13A4, AC091304.1, CTD-2031P19.4, RPL41P5, OR7E43P, OR7E39P, SMAD2, SLC27A2,
RPS24P8, AHNAK2, CYP17A1, RP11-564P9.1, SLCO1C1, CNKSR3, WDPCP, DNM1P51, GCNT2, AL589743.1, PCDHA4, RPS24P6, EPHA10, C2orf72, GYG2P1, OPA3, GPR179, ZNF280D, KCTD9P4, COL20A1, DOCK5, NPY2R, KIAA1549, ZNF383, TOP2A,
AC063976.7, RP11-501C14.7, PDE8B, CPLX2, KCNH6, ABTB3, KIFC3, PTPN20, PIAS1, FBXL20, TBC1D8, ASIC3, SULT2A1, GTPBP10, MYOM3, PCDHA9, CLDN22, LACTB, FRK, PAPPA, IGF1R, RP11-758N13.3, RP11-619A10.1, MAB21L3
